Disease: postaxial polydactyly
Species: Homo sapiens
Database: GenCC gene-disease validity submissions
Identifier: MONDO:0020927

Genes (1):
- GLI1 (GLI family zinc finger 1): strong (autosomal dominant, PanelApp Australia) PMID:30620395 PMID:31549748
